Gene group: Iswi complexes (ISWI)
Species: Drosophila melanogaster
Database: FlyBase gene groups
Identifier: FBgg0000314
Parent terms: subgroup of Chromatin remodeling complexes (atp-dependent) (REMOD-C)
Child terms with annotated genes: Nucleosome remodeling factor (NURF) (4); Acf complex (ACF) (2); Norc complex (NORC) (2); Torc remodeling complex (TORC) (3); Remodeling and spacing factor complex (RSF) (2); Chromatin accessibility complex (CHRAC) (4)

Nucleosome remodeling factor (NURF) (4):
Caf1-55 E(bx) Iswi Nurf-38

Acf complex (ACF) (2):
- Acf (ATP-dependent chromatin assembly factor large subunit)
- Iswi (Imitation SWI)

Norc complex (NORC) (2):
tou, Iswi

Torc remodeling complex (TORC) (3):
- CtBP (C-terminal Binding Protein)
- Iswi (Imitation SWI)
- tou (toutatis)

Remodeling and spacing factor complex (RSF) (2):
CG8677, Iswi

Chromatin accessibility complex (CHRAC) (4):
Acf, Chrac-14, Chrac-16, Iswi
